# VDR (vitamin D receptor)

Organism: Homo sapiens
Source: TFLink, small-scale evidence

Targets (52):
- ALOX5 (arachidonate 5-lipoxygenase): chromatin immunoprecipitation assay, electrophoretic mobility shift assay, inferred by curator [HTRI]; PMID 19837082, 22900683
- AMH (anti-Mullerian hormone): chromatin immunoprecipitation assay, electrophoretic mobility shift assay, inferred by curator [HTRI, ReMap, TRRUST]; PMID 19056816, 29087512, 29126285, 22900683
- ASAP2 (ArfGAP with SH3 domain, ankyrin repeat and PH domain 2): inferred by curator [ORegAnno, PAZAR, TRRUST]; PMID 26578589, 29087512, 18971253, 23999061
- BGLAP (bone gamma-carboxyglutamate protein): chromatin immunoprecipitation assay, inferred by curator [GTRD, ReMap, TFactS_via_DoRothea, TRRUST]; PMID 29126285, 11278818, 22761861, 27924024, 20227497, 29087512
- BHLHE40 (basic helix-loop-helix family member e40): chromatin immunoprecipitation assay, inferred by curator [GTRD, ORegAnno, PAZAR, ReMap, TRRUST]; PMID 29126285, 26578589, 23220548, 18971253, 27924024, 29087512
- CALB1 (calbindin 1): inferred by curator [KEGG_via_DoRothEA, TRRUST]; PMID 29087512, 1317496, 27899662
- CAMP (cathelicidin antimicrobial peptide): chromatin immunoprecipitation assay, inferred by curator [GTRD, ORegAnno, PAZAR, ReMap, TRRUST]; PMID 29126285, 26578589, 18971253, 27924024, 15985530, 29087512
- CD14 (CD14 molecule): inferred by curator [TRRUST]; PMID 29087512, 16402404
- CDH1 (cadherin 1): chromatin immunoprecipitation assay, inferred by curator [ReMap, TRRUST]; PMID 29087512, 29126285, 22213313
- CDKN1A (cyclin dependent kinase inhibitor 1A): chromatin immunoprecipitation assay, inferred by curator [GTRD, ORegAnno, PAZAR, ReMap, TRRUST]; PMID 29126285, 23087083, 26578589, 18971253, 27924024, 29087512
- CDKN1B (cyclin dependent kinase inhibitor 1B): chromatin immunoprecipitation assay, inferred by curator [GTRD, HTRI, TRRUST]; PMID 15064717, 27924024, 16518840, 29087512, 22900683
- CHAMP1 (chromosome alignment maintaining phosphoprotein 1): chromatin immunoprecipitation assay, inferred by curator [GTRD, TRRUST]; PMID 29087512, 27924024, 15985530
- COL1A1 (collagen type I alpha 1 chain): chromatin immunoprecipitation assay, inferred by curator [GTRD, IntAct_via_DoRothEA, ReMap]; PMID 29126285, 27924024, 24234451, 23413886
- CST5 (cystatin D): chromatin immunoprecipitation assay, inferred by curator [GTRD, ReMap, TRRUST]; PMID 29087512, 29126285, 27924024, 19662683
- CXCL8 (C-X-C motif chemokine ligand 8): chromatin immunoprecipitation assay, inferred by curator [GTRD, ReMap, TRRUST]; PMID 9431991, 29126285, 27924024, 29087512, 24250750
- CYP1A1 (cytochrome P450 family 1 subfamily A member 1): chromatin immunoprecipitation assay, inferred by curator [GTRD, ReMap, TRRUST]; PMID 27924024, 29087512, 29126285, 22837390
- CYP24A1 (cytochrome P450 family 24 subfamily A member 1): chromatin immunoprecipitation assay, inferred by curator [GTRD, HTRI, IntAct_via_DoRothEA, ORegAnno, PAZAR, ReMap, TRRUST]; PMID 22900683, 29126285, 19429444, 19244278, 17368189, 24234451 and 8 more
- CYP3A4 (cytochrome P450 family 3 subfamily A member 4): chromatin immunoprecipitation assay, electrophoretic mobility shift assay, inferred by curator [GTRD, HTRI, ReMap, TRRUST]; PMID 29126285, 11723248, 18400206, 11991950, 22939842, 15358113 and 6 more
- CYP3A43 (cytochrome P450 family 3 subfamily A member 43): chromatin immunoprecipitation assay, inferred by curator [GTRD, ReMap, TRRUST]; PMID 29087512, 29126285, 27924024, 11723248
- CYP3A5 (cytochrome P450 family 3 subfamily A member 5): chromatin immunoprecipitation assay, inferred by curator [GTRD, ReMap, TRRUST]; PMID 29126285, 11723248, 22939842, 27924024, 29087512
- CYP3A7 (cytochrome P450 family 3 subfamily A member 7): inferred by curator [TRRUST]; PMID 15358113, 29087512, 11723248
- CYP7A1 (cytochrome P450 family 7 subfamily A member 1): chromatin immunoprecipitation assay, electrophoretic mobility shift assay, inferred by curator [HTRI, ReMap, TRRUST]; PMID 29126285, 19106115, 20371703, 29087512, 22900683
- DDIT4 (DNA damage inducible transcript 4): chromatin immunoprecipitation assay, inferred by curator [GTRD, ORegAnno, PAZAR, ReMap, TRRUST]; PMID 29126285, 21123297, 26578589, 18971253, 27924024, 29087512
- DKK4 (dickkopf Wnt signaling pathway inhibitor 4): inferred by curator [TRRUST]; PMID 29087512, 18408752
- EGFR (epidermal growth factor receptor): chromatin immunoprecipitation assay, inferred by curator [GTRD, HTRI, ReMap, TRRUST]; PMID 29126285, 21458521, 16087726, 27924024, 15218361, 29087512 and 1 more
- ERBB2 (erb-b2 receptor tyrosine kinase 2): chromatin immunoprecipitation assay, inferred by curator [GTRD, TRRUST]; PMID 29087512, 27924024, 10765127
- FOXP3 (forkhead box P3): inferred by curator [TRRUST]; PMID 29087512, 22529297
- FZR1 (fizzy and cell division cycle 20 related 1): chromatin immunoprecipitation assay, inferred by curator [GTRD, ReMap, TRRUST]; PMID 29087512, 29126285, 27924024, 22213313
- HIRA (histone cell cycle regulator): chromatin immunoprecipitation assay, inferred by curator [GTRD, IntAct_via_DoRothEA, ReMap]; PMID 29126285, 20227041, 27924024, 24234451
- HLA-DRB1 (major histocompatibility complex, class II, DR beta 1): chromatin immunoprecipitation assay, inferred by curator [GTRD, TRRUST]; PMID 19956544, 29087512, 27924024
- HOXA10 (homeobox A10): chromatin immunoprecipitation assay, inferred by curator [GTRD, ORegAnno, PAZAR, TRRUST]; PMID 26578589, 15905361, 18971253, 27924024, 29087512
- IFI27 (interferon alpha inducible protein 27): chromatin immunoprecipitation assay, electrophoretic mobility shift assay, inferred by curator [HTRI]; PMID 16518840, 22900683
- IGFBP3 (insulin like growth factor binding protein 3): chromatin immunoprecipitation assay, inferred by curator [ORegAnno, ReMap, TRRUST]; PMID 29126285, 14963110, 26578589, 23770368, 29087512
- IL10 (interleukin 10): chromatin immunoprecipitation assay, electrophoretic mobility shift assay, inferred by curator [GTRD, HTRI, TRRUST]; PMID 29087512, 22900683, 20691220, 27924024
- IL12B (interleukin 12B): inferred by curator [IntAct_via_DoRothEA, TRRUST]; PMID 29087512, 24234451, 21310195
- IL2 (interleukin 2): inferred by curator [TRRUST]; PMID 29087512, 7565732
- IL6 (interleukin 6): inferred by curator [TRRUST]; PMID 11050002, 29087512
- NCOR1 (nuclear receptor corepressor 1): chromatin immunoprecipitation assay, inferred by curator [GTRD, TRRUST]; PMID 23098689, 29087512, 27924024
- PBX1 (PBX homeobox 1): chromatin immunoprecipitation assay, inferred by curator [GTRD, TRRUST]; PMID 29087512, 10406465, 27924024
- PHB1 (prohibitin 1): chromatin immunoprecipitation assay, inferred by curator [GTRD, ReMap, TRRUST]; PMID 29126285, 17207617, 27924024, 16849588, 29087512
- PLD1 (phospholipase D1): chromatin immunoprecipitation assay, inferred by curator [GTRD, HTRI, IntAct_via_DoRothEA, ReMap, TRRUST]; PMID 29126285, 24234451, 17433303, 27924024, 29087512, 22900683
- PODXL (podocalyxin like): inferred by curator [IntAct_via_DoRothEA, TRRUST]; PMID 29087512, 23548800, 24234451
- PRL (prolactin): inferred by curator [TRRUST]; PMID 29087512, 10406465
- PTH (parathyroid hormone): inferred by curator [TRRUST]; PMID 29087512, 17095575, 7489414
- RELB (RELB proto-oncogene, NF-kB subunit): inferred by curator [FANTOM4_via_DoRothEA]; PMID 20211142, 14507914
- SKP2 (S-phase kinase associated protein 2): chromatin immunoprecipitation assay, inferred by curator [GTRD, ReMap, TRRUST]; PMID 16883603, 29087512, 29126285, 27924024
- TGFB1 (transforming growth factor beta 1): chromatin immunoprecipitation assay, inferred by curator [GTRD, IntAct_via_DoRothEA, ReMap]; PMID 29126285, 20227041, 27924024, 24234451
- TLR10 (toll like receptor 10): chromatin immunoprecipitation assay, inferred by curator [GTRD, TRRUST]; PMID 24373795, 29087512, 27924024
- TNFRSF21 (TNF receptor superfamily member 21): chromatin immunoprecipitation assay, inferred by curator [GTRD, ReMap, TRRUST]; PMID 29087512, 29126285, 27924024, 12520529
- TPT1 (tumor protein, translationally-controlled 1): chromatin immunoprecipitation assay, inferred by curator [GTRD, ReMap, TRRUST]; PMID 19815065, 29087512, 29126285, 27924024
- TRPV6 (transient receptor potential cation channel subfamily V member 6): chromatin immunoprecipitation assay, inferred by curator [GTRD, KEGG_via_DoRothEA, TRRUST]; PMID 27899662, 20227497, 27924024, 17293108, 22563729, 29087512
- UCP1 (uncoupling protein 1): inferred by curator [TRRUST]; PMID 29087512, 23906633
